Organism: Candidozyma auris
Source: Gene Ontology annotations
Aspect: biological process
Evidence codes: IEA electronic annotation

Genes annotated directly (2):
- B9J08_003937: acts upstream of or within, IEA
- B9J08_005013: acts upstream of or within, IEA

GO term: positive regulation of DNA replication initiation
Any process that activates or increases the frequency, rate or extent of DNA replication initiation involved in mitotic DNA replication.
Identifier: GO:1903468
Synonyms: positive regulation of DNA replication initiation involved in mitotic cell cycle DNA replication; up regulation of DNA replication initiation involved in mitotic cell cycle DNA replication; up regulation of DNA replication initiation involved in mitotic DNA replication; up-regulation of DNA replication initiation involved in mitotic cell cycle DNA replication; up-regulation of DNA replication initiation involved in mitotic DNA replication; upregulation of DNA replication initiation involved in mitotic cell cycle DNA replication
Parent terms: is a positive regulation of DNA-templated DNA replication initiation; is a positive regulation of mitotic cell cycle DNA replication; is a regulation of mitotic DNA replication initiation
Regulates: positively regulates mitotic DNA replication initiation
